sabcomeline
Rattus norvegicus, DrugCentral

Targets (5):
- Chrm1 (cholinergic receptor, muscarinic 1): pIC50 7.85; gpcr
- Chrm2 (cholinergic receptor, muscarinic 2): pIC50 7.85; gpcr
- Chrm3 (cholinergic receptor, muscarinic 3): pIC50 7.85; gpcr
- Chrm4 (cholinergic receptor, muscarinic 4): pIC50 7.85; gpcr
- Chrm5 (cholinergic receptor, muscarinic 5): pIC50 7.85; gpcr
